Set: TG(14:1(9Z)/18:2(9Z,12Z)/18:3(9Z,12Z,15Z))
Species: Homo sapiens
Database: Harmonizome dataset HMDB Metabolites of Enzymes
Link: http://www.hmdb.ca/metabolites/HMDB48085
Set type: metabolite
Association: protein-metabolite associations by manual literature curation
Measurement: association by literature curation

Genes (34):
APOA1, LIPE, LIPA, APOB, APOC3, LPL, PNLIP, APOA5, PLB1, CETP, LIPC, SLC27A1, APOE, LIPG, CES1, CPT2, PNLIPRP2, CEL, PNPLA4, MGLL, CD36, PNLIPRP1, CPT1B, APOA4, DGAT2,
P4HB, MOGAT1, DGAT1, PNPLA3, MTTP, LIPF, MOGAT2, CPT1A, MOGAT3
